# PMC9860170-mmc2.xlsx-4 - PSCAN Up With age-Unnamed 1

Organism: Homo sapiens
Source: Enrichr library Rummagene signatures
Set type: gene sets mined from supplementary tables of open-access papers
Resource: https://rummagene.com/

Labelled up (22):
E2F1, E2F3, E2F4, E2F7, HAND1, HES1, HES2, HEY1, HMBOX1, IKZF1, IRF2, NFATC1, NFATC3, NFATC4, NRF1, PAX3, PLAG1, RFX2, RFX4, RFX5, ZBTB14, ZBTB6

Study: PMC9860170
